KEGG_TASTE_TRANSDUCTION
Homo sapiens, MSigDB 2026.2.Hs, KEGG legacy pathways

Taste transduction. All taste pathways are proposed to converge on common elements that mediate a rise in intracellular Ca2+ followed by neurotransmitter release. Na+ salt depolarizes taste cells by passive influx of Na+ through the amiloride-sensitive Na+ channel (ENaC). Acids depolarize taste cells by a variety of mechanisms, including influx of protons (H+) through ENaC and a proton-gated cation channel (MDEG). Two putative umami receptors have been identified: a truncated variant of the metabotropic glutamate receptor mGluR4 and the heterodimer, T1R1 + T1R3. Umami receptors are coupled to a signaling pathway involving activation of PLCbeta2, production of IP3 and diacylglycerol, release of Ca2+ from intracellular stores and activation of a transient receptor potential channel, TRPM5. Bitter compounds, such as denatonium and PROP, activate particular T2R/TRB isoforms, which activate gustducin heterotrimers. Activated alpha-gustducin stimulates PDE to hydrolyze cAMP, whereas betagamma subunits activate PLCbeta2 to generate IP3, which leads to release of Ca2+ from internal stores. Artificial sweeteners activate GPCRs (T1R heterodimers) apparently linked via PLC to IP3 production and release of Ca2+ from intracellular stores. Sugars apparently activate GPCRs linked via AC to cAMP production which, in turn, may inhibit basolateral K+ channels through phosphorylation by cAMP-activated protein kinase A (PKA).

Exact source: hsa04742

Members (52):
- ADCY4 (adenylate cyclase 4)
- ADCY6 (adenylate cyclase 6)
- ADCY8 (adenylate cyclase 8)
- ASIC2 (acid sensing ion channel subunit 2)
- CACNA1A (calcium voltage-gated channel subunit alpha1 A)
- CACNA1B (calcium voltage-gated channel subunit alpha1 B)
- GNAS (GNAS complex locus)
- GNAT3 (G protein subunit alpha transducin 3)
- GNB1 (G protein subunit beta 1)
- GNB3 (G protein subunit beta 3)
- GNG13 (G protein subunit gamma 13)
- GNG3 (G protein subunit gamma 3)
- GRM4 (glutamate metabotropic receptor 4)
- ITPR3 (inositol 1,4,5-trisphosphate receptor type 3)
- KCNB1 (potassium voltage-gated channel subfamily B member 1)
- PDE1A (phosphodiesterase 1A)
- PLCB2 (phospholipase C beta 2)
- PRKACA (protein kinase cAMP-activated catalytic subunit alpha)
- PRKACB (protein kinase cAMP-activated catalytic subunit beta)
- PRKACG (protein kinase cAMP-activated catalytic subunit gamma)
- PRKX (protein kinase cAMP-dependent X-linked catalytic subunit)
- SCNN1A (sodium channel epithelial 1 subunit alpha)
- SCNN1B (sodium channel epithelial 1 subunit beta)
- SCNN1G (sodium channel epithelial 1 subunit gamma)
- TAS1R1 (taste 1 receptor member 1)
- TAS1R2 (taste 1 receptor member 2)
- TAS1R3 (taste 1 receptor member 3)
- TAS2R1 (taste 2 receptor member 1)
- TAS2R10 (taste 2 receptor member 10)
- TAS2R13 (taste 2 receptor member 13)
- TAS2R14 (taste 2 receptor member 14)
- TAS2R16 (taste 2 receptor member 16)
- TAS2R19 (taste 2 receptor member 19)
- TAS2R20 (taste 2 receptor member 20)
- TAS2R3 (taste 2 receptor member 3)
- TAS2R31 (taste 2 receptor member 31)
- TAS2R38 (taste 2 receptor member 38)
- TAS2R39 (taste 2 receptor member 39)
- TAS2R4 (taste 2 receptor member 4)
- TAS2R40 (taste 2 receptor member 40)
- TAS2R41 (taste 2 receptor member 41)
- TAS2R42 (taste 2 receptor member 42)
- TAS2R43 (taste 2 receptor member 43)
- TAS2R45 (taste 2 receptor member 45)
- TAS2R46 (taste 2 receptor member 46)
- TAS2R5 (taste 2 receptor member 5)
- TAS2R50 (taste 2 receptor member 50)
- TAS2R60 (taste 2 receptor member 60)
- TAS2R7 (taste 2 receptor member 7)
- TAS2R8 (taste 2 receptor member 8)
- TAS2R9 (taste 2 receptor member 9)
- TRPM5 (transient receptor potential cation channel subfamily M member 5)
